Organism: Homo sapiens
Source: ChEA3 tissue library, osteoblast
Content: genes co-expressed with the factor in samples of this tissue

Co-expressed genes (300):
ZNF543, AP004289.1, H3C1, H3C2, H3C3, H2AC16, H3C11, H4C11, H2AC12, ANKAR, H2AC13, H3C13, BMP2KL, ZNF484, RP11-123C21.3, H2AC17, H2AC14, H4C6, H4C3, H2BC3, RPS15AP6, TAS2R18P, RP11-709A23.2, RP4-597J3.1, ANGPTL3,
H3C12, MAPK9, H2AC21, VAPA, H1-4, MKRN5P, ZNF254, H2BC13, RP11-578F21.1, RP1-34B20.21, APLF, RIMBP3C, H4C16, EVI2A, TRAPPC2P2, NFU1P2, RPS3AP42, AP000857.2, OR3D1P, RPS26P5, AC083875.2, AC000367.1, RP11-277I20.2, RP11-453N18.1, RP11-81B10.2,
CTD-2008O4.1, SMG1P3, RP11-21M7.2, TMEM14EP, AC004945.1, H4C4, AL358113.1, H2AC4, AC093084.1, HSBP1P1, TAS2R30, RP11-272L13.4, RP11-170N16.2, EID3, H2BC10, RP11-673D15.7, MTRNR2L10, H4C5, EIF4E2P1, CHCHD4P5, SLC25A47P1, H1-5, IL7, RP4-777G9.1, RP11-33B1.1,
ELOBP4, RAB37, PLCG2, HLA-Z, C6orf163, RP11-2H8.4, RP11-410C4.2, RP11-768G7.1, H3C10, CTC-527H23.1, SNRPGP18, AC092881.1, KCNJ13, AP000769.1, RP11-144O23.22, ZNF460, AC005086.3, RP11-393I2.2, PHB1P2, PTBP2, H2BC17, RP11-124L9.1, MTRNR2L13, ZNF141, FAM133CP,
TNPO1P1, ZNF805, RBM15, RP11-430H12.2, SHOC1, H4C2, ANKRD30BL, ANAPC10P1, RSU1P3, TMEM33, KIAA0825, TAS2R9, H2BC14, RP11-3K24.3, SMG1P1, SLCO4C1, RP11-176H8.1, STON2, KLHL11, RP11-288K12.1, RP1-27C22.1, RP11-795J1.2, H2BC4, GPR137C, PRDM5,
RP11-475D10.5, HLA-DPB2, OR12D3, RP11-162A12.3, OMG, MARK2P8, APOBEC4, CTB-159G17.4, MTRNR2L12, CTB-20D2.1, RPS16P5, AC069063.2, ZNF782, ZNF451, ZNF121, RP11-180I4.1, RPL36AP48, ZNF250, RPL21P23, GDAP2, GPR22, BLID, GPR18, RP11-19G24.2, ACSM5,
ZNF415P1, MRPS30, PPEF2, RP11-5N19.3, H2AC20, ILF2P1, RP11-201O14.1, RP11-484L7.2, GNG10P1, NIP7P3, SMG1P4, DDX3P2, AC004076.9, RP11-613M10.8, RP11-532F6.2, SPATA7, RP11-8L18.3, DDX18P5, RALGAPA1P1, B3GALNT1P1, RP1-102G20.4, USP3, MTRNR2L1, PRR13P1, RPL18P10,
ZNF442, RP11-330C7.3, ANKRD36C, RP11-193I22.2, RP11-666A8.11, RTL1, B3GAT1, KRT18P12, PARD3, BMS1P22, PLLP, CCDC7, H2AC15, RP11-211A18.1, CTD-2540L5.9, ZNF557, TAS2R64P, HSPA8P19, SLC2A3P4, RP11-603K19.1, H4C1, RP11-705C15.2, RP11-767L7.2, EFCAB5, H2AC8,
CTA-298G8.2, LHFPL5, RP13-461N9.2, PPP1R17, RP11-160A9.3, KATNBL1P2, H3C7, RP11-157K17.5, DSE, AC096921.2, RP5-916O11.3, RP11-454F8.2, GCSAML, RP11-420B22.2, AC016549.1, SEPTIN7P6, TCP11L2, RP11-43D4.2, RP11-182I10.2, KLHL24, LARP4P, RP11-272L13.2, HECA, ZNF286A, SUMO2P14,
EIF1AD, DAOA, DUTP7, RPSAP57, SNX2P2, AC013286.1, MTRNR2L8, PCCA, RP11-613H2.1, H2AC19, AC007327.6, RP11-486G15.1, CSPG4P11, HNRNPA1P29, RP11-424M22.1, CFL1P3, RP11-551L14.4, H2AC7, RP11-254B13.4, RP11-307N16.6, BMS1P7, RP4-728D4.3, RP11-317B17.4, MTCYBP32, RICTOR,
TRAJ5, EIF2S3, RP11-2J18.1, RP11-631M6.3, VNN3P, FMO3, GGNBP1, AC074375.1, TBL1XR1, RP11-320P11.1, HNRNPA1P68, HSPD1P11, HIPK3, LINGO3, H2BC7, CTD-2381F24.1, UHRF2P1, RNF169, IPO8P1, RP3-453I5.2, RP11-680L20.1, CTD-2278B20.1, SNRPCP17, TIGD1, POMK,
PCNAP1, RPL17P17, SLC52A3, TSPAN19, RP11-208G20.3, KCND2, ICA1L, OR7E13P, DIP2C-AS1, POU5F2, RP11-10L12.2, PRDX2P3, FAM204CP, RP11-231N9.1, AP004290.1, ATL3, VPS26BP1, SPATA31G1, ATP8A2P2, HSPBAP1, KRT18P31, ZNF490, TAS2R13, DNAH14, RP11-22B10.3

Transcription factor: ZNF586 (zinc finger protein 586)
